Organism: Homo sapiens
Source: ChEA3 tissue library, liver
Content: genes co-expressed with the factor in samples of this tissue

Co-expressed genes (300):
OBI1 CSNK1A1 ROCK1 CSNK1G1 ZNF267 TMED7-TICAM2 DCP1A CREB1 MRPS31P4 ZFP90 EIF2AK3 CD99P1 RIC1 SLC30A5 PRIM2 PPP1R2 RCN1 ZNF845 ARK2N PARG RP11-611O2.3 RAB40A ZNF518A AC092835.2 PARGP1
HAPSTR1 ZNF322 SUGT1 BEND3P3 HSD3BP5 RAB11FIP2 CASP8AP2 ZNF404 SCAMP1 ZNF550 GS1-259H13.13 ALG10 TSTD3P RP11-322E11.6 OR2C3 SPTLC1P1 UBE2Q2P2 CA5B EAF1 SUGT1P1 RP11-553K23.2 RP11-727A23.1 SMURF2P1 SHQ1 CTTNBP2NL
TTBK2 RPSAP41 BLID KIF27 ZNF718 BMS1P4 FUT4 FBXL13 MYLK4 CERS6 LINC03124 CSPG4P11 AC092798.2 RP11-266K4.1 STRIP1 ENPP7P4 SMG1P6 ULK4P2 RP11-23J9.7 RP11-262H14.11 BMS1 ZDHHC20 RP11-458D21.5 SVIL2P RP11-1277A3.2
LRRC7 METTL6 AP002884.2 GLUD1P3 TMEM260 MGAT2 SUGT1P3 ANKRD7 MATN1 ATE1OSP TPTE2P5 C3orf38 ADRB3 GPR79P MRPS31P5 RNF2 MIPEPP3 BMS1P2 LMAN1L RP11-307N16.6 AC093724.2 CEP164P1 RPS4XP16 RP11-100G15.12 FER1L5
H3-7 FAM91A1 DEFB109D PRPF18 INHCAP LRRC63 CHSY3 SIGLEC22P RP11-206L10.8 VPS11 SEC22B RP11-274B21.13 H3P4 DNAAF4 ARMH4 AC023908.1 CDYL2 RBBP4P2 RP11-834C11.7 CLDN34 ASB15 RPL23AP53 RP3-465N24.5 CCL27 RP11-453E17.3
ERICH6 GPN1 MRPL35P3 LRP2BP YTHDF3 ZNF705EP RP11-17M15.2 RP11-475I24.9 CSPG4P5 CSNK2A1 RP11-848P1.9 PTEN AC010642.2 TEX12 RP11-478C6.2 ANKRD18EP USP3 AC004381.8 CTD-2666L21.1 RP1-37E16.12 PCBP2P1 CH17-478G19.2 CC2D2B RP11-382B18.5 EIF4ENIF1
RP11-403I13.4 ZNF705A BMS1P3 OR8T1P RPL13P6 RRN3P2 RP11-369J21.13 HNRNPCP2 NOL10 RP11-23J9.6 RP11-128B16.5 RP11-885B4.2 RP11-204M4.2 CTD-2313N18.7 RP11-74C1.2 UBE2L2 DPY19L4 RP11-157L3.6 CCPG1 GNRHR AC144568.4 XX-FW81066F1.2 RP11-343C2.9 LINC00674 ST3GAL1P1
MUC22 LA16C-306E5.2 RP4-614O4.11 AL365273.1 LRTM3 AC243587.1 HMGN2P5 IMPA1P1 BP-2171C21.2 CTD-2547E10.6 DFFBP1 HSFY2 BRD3OS RP11-342A23.1 CCDC179 AC093642.5 AC018804.6 AC098826.5 FAM25A OR2A1 IDI2 BMS1P21 NLRP3P1 FGF10 ST13P5
HCG22 CCDC150P1 AC005779.2 MNAT1 ULK4P1 AC007228.8 SPINK7 RP5-937E21.8 PFN1P6 SUGT1P2 RP11-702H23.2 RP11-343C2.7 RP11-84A14.6 C3orf80 RP3-454G6.2 RP11-113D6.10 RP13-210D15.4 AC025263.3 API5P2 BMS1P7 RP11-15B24.3 RP11-467J12.4 SCGB1A1 RPL23AP81 TRIM26BP
PTCHD3P1 CTD-2285G11.1 PKD1L3 GLUD1P6 PSPC1P1 RP11-407P15.1 RP11-77K12.5 AC213203.1 HNRNPA1P62 COX7BP2 AC007389.1 HNRNPA1P7 RP11-508N22.9 RP11-55J15.2 RP11-403I13.9 ERCC8 C1QTNF9B RP11-123K3.4 RP11-27I1.4 PGBD4P3 RP11-741G21.1 RP11-605P22.1 CLCA4 RP11-212P7.1 SEPTIN7P6
ANTXRLP1 RPL23AP34 RP11-303G3.6 HMGN2P35 GCSHP3 XXBAC-BPG181B23.6 RP11-98L12.2 LILRA3 PSMB3P2 SNAPC1 OR6M3P PPP1R2P2 CTD-2207L17.1 RP11-381O7.3 OFD1P6Y CLCP1 CHFR RP11-346J10.2 SPTY2D1 FAM25BP FAM91A3P RP11-697N18.3 AC018735.1 AC130709.1 FXYD6-FXYD2
SAP30 AC010547.9 AF011889.5 RP11-15H20.8 PDE4DIPP4 RP11-25H11.1 TMEM231 ESRRAP2 TRGV1 FAM238B PFN1P3 ZCCHC18 C5orf67 SLC6A21P CALML3 RPL23AP51 OR5AK2 PPP1R2P1 OGFRL1 OR5BK1P MED28P7 RP11-456N14.6 FADS2B SSPN THAP9

Transcription factor: TMF1 (TATA element modulatory factor 1)
